Disease: alveolar rhabdomyosarcoma
Species: Homo sapiens
Database: Rat Genome Database disease ontology annotations
Description: A form of RHABDOMYOSARCOMA occurring mainly in adolescents and young adults, affecting muscles of the extremities, trunk, orbital region, etc. It is extremely malignant, metastasizing widely at an early stage. Few cures have been achieved and the prognosis is poor. 'Alveolar' refers to its microscopic appearance simulating the cells of the respiratory alveolus. (Holland et al., Cancer Medicine, 3d ed, p2188)
Identifier: DOID:4051
Synonyms: alveolar childhood rhabdomyosarcoma; alveolar rhabdomyosarcomas; FOXO1-RELATED CONDITION; pediatric alveolar rhabdomyosarcoma; rhabdomyosarcoma 2; RMS2
Parent terms: is a rhabdomyosarcoma
Evidence codes: EXP inferred from experiment; IAGP association of genotype and phenotype

Genes annotated directly (13):
- SMARCA4 (SWI/SNF related BAF chromatin remodeling complex subunit ATPase 4): IAGP from ClinVar PMID:21163964
- BCOR (BCL6 corepressor): IAGP from ClinVar PMID:26138366
- PIK3CA (phosphatidylinositol-4,5-bisphosphate 3-kinase catalytic subunit alpha): IAGP from ClinVar PMID:15647370; IAGP from ClinVar PMID:22142829
- NRAS (NRAS proto-oncogene, GTPase): IAGP from ClinVar PMID:10821536
- PAX7 (paired box 7): EXP from CTD; IAGP from OMIM; IAGP from ClinVar PMID:25741868
- WWTR1 (WW domain containing transcription regulator 1): EXP from CTD PMID:31494105
- CDKN2A (cyclin dependent kinase inhibitor 2A): IAGP from ClinVar PMID:10491434
- FOXO1 (forkhead box O1): EXP from CTD; IAGP from ClinVar; IAGP from OMIM
- ARID1A (AT-rich interaction domain 1A): IAGP from ClinVar PMID:24436047
- CTCF (CCCTC-binding factor): IAGP from ClinVar PMID:24130125
- FBXW7 (F-box and WD repeat domain containing 7): IAGP from ClinVar PMID:24436047
- PAX3 (paired box 3): EXP from CTD; IAGP from OMIM; IAGP PMID:15313887; 2 more
- TP73 (tumor protein p73): EXP from CTD PMID:21245298
